GO term: nucleosome binding
Species: Candida tropicalis MYA-3404
Database: Gene Ontology annotations
Description: Binding to a nucleosome, a complex comprised of DNA wound around a multisubunit core and associated proteins, which forms the primary packing unit of DNA into higher order structures.
Identifier: GO:0031491
Parent terms: is a chromatin binding; is a protein-containing complex binding
Child terms with annotated genes: CENP-A containing nucleosome binding (1)
Aspect: molecular function
Evidence codes: IEA electronic annotation

Genes annotated directly (3):
- CTRG_03994 (chromatin-remodeling ATPase): enables, IEA
- ISW2 (DNA translocase): enables, IEA
- HIR1 (Hir1p): enables, IEA

Further genes annotated to more specific terms (1):
CTRG_02136
